regulation of DNA repair
Drosophila melanogaster, Gene Ontology annotations

Any process that modulates the frequency, rate or extent of DNA repair.

Identifier: GO:0006282
Parent terms: is a regulation of DNA metabolic process; is a regulation of cellular response to stress
Regulates: regulates DNA repair
Child terms with annotated genes: negative regulation of DNA repair (2); positive regulation of DNA repair (8); regulation of double-strand break repair (13)
Aspect: biological process
Evidence codes: IBA biological aspect of ancestor; IEA electronic annotation; IMP mutant phenotype

Genes annotated directly (3):
- lok (loki): involved in, IMP PMID:14729967
- p53 (p53): involved in, IMP PMID:14729967
- Parg (Poly(ADP-ribose) glycohydrolase): involved in, IEA; IBA

Further genes annotated to more specific terms (17):
aurA Blm Dek eya flfl Gcna mei-41 mir-314 mus304 PCNA puf Rev1 Rtel1 Skp2 spn-A Usp5 Yod1
